# Aplasia/Hypoplasia of the phalanges of the thumb

Organism: Homo sapiens
Source: Human Phenotype Ontology gene annotations

Genes with this phenotype in their diseases (1):
- CNOT1 (CCR4-NOT transcription complex subunit 1): Pancreatic agenesis-holoprosencephaly syndrome (ORPHA:556955, occasional)

Further genes annotated to more specific terms (48):
- SOX9 (SRY-box transcription factor 9)
- RAD21 (RAD21 cohesin complex component)
- HOXA13 (homeobox A13)
- SMC1A (structural maintenance of chromosomes 1A)
- SHH (sonic hedgehog signaling molecule)
- HDAC8 (histone deacetylase 8)
- XRCC2 (X-ray repair cross complementing 2)
- KCNH1 (potassium voltage-gated channel subfamily H member 1)
- KNSTRN (kinetochore localized astrin (SPAG5) binding protein)
- PIK3CD (phosphatidylinositol-4,5-bisphosphate 3-kinase catalytic subunit delta)
- BNIP1 (BCL2 interacting protein 1)
- MAU2 (MAU2 sister chromatid cohesion factor)
- TRIO (trio Rho guanine nucleotide exchange factor)
- VPS35L (VPS35 endosomal protein sorting factor like)
- NIPBL (NIPBL cohesin loading factor)
- BRD4 (bromodomain containing 4)
- FANCD2 (FA complementation group D2)
- TOP2B (DNA topoisomerase II beta)
- IHH (Indian hedgehog signaling molecule)
- FLNA (filamin A)
- LAMA5 (laminin subunit alpha 5)
- MEG3 (maternally expressed 3)
- GDF5 (growth differentiation factor 5)
- NOG (noggin)
- TBX5 (T-box transcription factor 5)
- PTCH1 (patched 1)
- PCNT (pericentrin)
- SMC3 (structural maintenance of chromosomes 3)
- DLK1 (delta like non-canonical Notch ligand 1)
- VAC14 (VAC14 component of PIKFYVE complex)
- LEF1 (lymphoid enhancer binding factor 1)
- LMBR1 (limb development membrane protein 1)
- ERI1 (exoribonuclease 1)
- FGFR2 (fibroblast growth factor receptor 2)
- FIG4 (FIG4 phosphoinositide 5-phosphatase)
- SETBP1 (SET binding protein 1)
- ROBO1 (roundabout guidance receptor 1)
- SRCAP (Snf2 related CREBBP activator protein)
- ACVR1 (activin A receptor type 1)
- CANT1 (calcium activated nucleotidase 1)
- GNAS (GNAS complex locus)
- FANCI (FA complementation group I)
- SALL4 (spalt like transcription factor 4)
- SF3B4 (splicing factor 3b subunit 4)
- FZD2 (frizzled class receptor 2)
- BMPR1B (bone morphogenetic protein receptor type 1B)
- RTL1 (retrotransposon Gag like 1)
- MAP3K7 (mitogen-activated protein kinase kinase kinase 7)

Identifier: HP:0009658
Synonyms: Absent/small thumb bones; Absent/underdeveloped thumb bones
Parent terms: is a Abnormality of thumb phalanx; is a Aplasia/Hypoplasia of the phalanges of the hand
Child terms with annotated genes: Aplasia/Hypoplasia of the proximal phalanx of the thumb (4); Partial absence of thumb (9); Short phalanx of the thumb (40); Aplasia/Hypoplasia of the 1st metacarpal (38)
